# hormone activity (GO:0005179)

Organism: Drosophila melanogaster
Source: FlyEnrichr library GO Molecular Function 2018
Set type: genes annotated to a Gene Ontology molecular function

Genes (42):
Acp32CD Acp33A Acp36DE Acp98AB Akh amn AstA AstC AstCC Burs Capa CCAP CCHa1 CCHa2 CNMa Crz Dh31 Dh44 Dsk Eh ETH FMRFa Gpa2 Gpb5 Hug
ITP Lk Mip Ms Neb-cGP NPF Nplp1 Nplp2 Nplp3 Nplp4 Pburs Pdf Proc SIFa sNPF SP Tk
